Organism: Macaca mulatta
Source: Gene Ontology annotations
Aspect: biological process
Evidence codes: IEA electronic annotation

Genes annotated directly (3):
- LDHC (lactate dehydrogenase C): involved in, IEA
- SLC16A1 (solute carrier family 16 member 1): involved in, IEA
- SLC16A3 (solute carrier family 16 member 3): involved in, IEA

Further genes annotated to more specific terms (7):
- A0A5F7ZCS3
- A0A5F8A282
- LDHA (lactate dehydrogenase A)
- LDHAL6A (lactate dehydrogenase A like 6A)
- LDHAL6B (lactate dehydrogenase A like 6B)
- LDHB (lactate dehydrogenase B)
- LOC696854 (L-lactate dehydrogenase A chain)

GO term: pyruvate catabolic process
The chemical reactions and pathways resulting in the breakdown of pyruvate, 2-oxopropanoate.
Identifier: GO:0042867
Synonyms: pyruvate breakdown; pyruvate catabolism; pyruvate degradation
Parent terms: is a pyruvate metabolic process; is a monocarboxylic acid catabolic process
Child terms with annotated genes: pyruvate fermentation (8)
